epithelial cell proliferation involved in salivary gland morphogenesis
Bos taurus, Gene Ontology annotations

The multiplication or reproduction of epithelial cells of the submandibular salivary gland, resulting in the expansion of a cell population and the shaping of the gland.

Identifier: GO:0060664
Parent terms: is a epithelial cell proliferation; part of salivary gland morphogenesis
Aspect: biological process
Evidence codes: ISS sequence or structural similarity

Genes annotated directly (1):
- NKX3-1 (NK3 homeobox 1): involved in, ISS
